Organism: Homo sapiens
Source: Harmonizome dataset COMPARTMENTS Text-mining Protein Localization Evidence Scores
Set type: cellular component
Association: protein-cellular component associations from automated text-mining of biomedical literature
Measurement: association by text-mining

Genes (14):
- ZBTB20 (zinc finger and BTB domain containing 20)
- PEG3 (paternally expressed 3)
- CLN8 (CLN8 transmembrane ER and ERGIC protein)
- SDF4 (stromal cell derived factor 4)
- G6PC1 (glucose-6-phosphatase catalytic subunit 1)
- GAST (gastrin)
- UCP2 (uncoupling protein 2)
- NTS (neurotensin)
- ACP3 (acid phosphatase 3)
- ALPG (alkaline phosphatase, germ cell)
- ALPL (alkaline phosphatase, biomineralization associated)
- ALPP (alkaline phosphatase, placental)
- NT5E (5'-nucleotidase ecto)
- GNRH1 (gonadotropin releasing hormone 1)

Gene set: osmiophilic body
A membrane-bounded vesicle found predominantly in Plasmodium female gametocytes, that becomes progressively more abundant as the gametocyte reaches full maturity. These vesicles lie beneath the subpellicular membrane of the gametocyte, and the release of their contents into the parasitophorous vacuole has been postulated to aid in the escape of gametocytes from the erythrocyte after ingestion by the mosquito. (Gene Ontology, GO_0044310)
